Organism: Homo sapiens
Source: miEAA, miRPathDB GO Cellular component mature

microRNAs (10):
hsa-miR-3150a-3p, hsa-miR-331-3p, hsa-miR-3978, hsa-miR-4261, hsa-miR-451a, hsa-miR-487a-3p, hsa-miR-487b-3p, hsa-miR-6763-5p, hsa-miR-7110-3p, hsa-miR-744-5p

microRNA set: postsynaptic density
